Organism: Drosophila melanogaster
Source: Alliance of Genome Resources disease annotations
Evidence codes: IEA electronic annotation

Associated genes (1):
- CG3021 (uncharacterized protein): implicated via orthology, IEA based on SLM3 (Sce)

Disease: MERRF Syndrome
A mitochondrial encephalomyopathy characterized clinically by a mixed seizure disorder, myoclonus, progressive ataxia, spasticity, and a mild myopathy. Dysarthria, optic atrophy, growth retardation, deafness, and dementia may also occur. This condition tends to present in childhood and to be transmitted via maternal lineage. Muscle biopsies reveal ragged-red fibers and respiratory chain enzymatic defects. (From Adams et al., Principles of Neurology, 6th ed, p986)
Identifier: DOID:310
Synonyms: Fukuhara Disease; Fukuhara Syndrome; Merff Syndrome; MERRF; Myoclonic Epilepsy and Ragged Red Fibers; Myoclonic Epilepsy Associated with Ragged Red Fibers
Parent terms: is a syndrome; is a mitochondrial encephalomyopathy; is a progressive myoclonus epilepsy; is a Metabolic Brain Diseases, Inborn
